Organism: Xenopus laevis
Source: Alliance of Genome Resources disease annotations
Evidence codes: IEA electronic annotation

Associated genes (1):
- cfap54.L (cilia and flagella associated protein 54 L homeolog): implicated via orthology, IEA based on CFAP54 (Hsa)

Disease: primary ciliary dyskinesia 54
A primary ciliary dyskinesia characterized by a mild respiratory phenotype including rhinitis, sinusitis, asthma, and bronchiectasis that has material basis in compound heterozygous mutation in the CFAP54 gene on chromosome 12q23. Some abnormalities of spermatozoa have been reported, but their effect on male fertility is unclear.
Identifier: DOID:0070767
Synonyms: CILD54
Parent terms: is a autosomal recessive disease; is a primary ciliary dyskinesia
